GO term: regulation of phosphatidylinositol dephosphorylation
Species: Homo sapiens
Database: Gene Ontology annotations
Description: Any process that modulates the frequency, rate or extent of the chemical reaction involving the removal of one or more phosphate groups from a phosphatidylinositol.
Identifier: GO:0060304
Synonyms: regulation of phosphoinositide dephosphorylation
Parent terms: is a regulation of dephosphorylation; is a regulation of macromolecule metabolic process; is a regulation of phospholipid metabolic process
Regulates: regulates phosphatidylinositol dephosphorylation
Aspect: biological process
Evidence codes: IDA direct assay; IEA electronic annotation

Genes annotated directly (5):
- CHRM5 (cholinergic receptor muscarinic 5): involved in, IEA
- MTMR1 (myotubularin related protein 1): involved in, IDA PMID:16787938
- MTMR2 (myotubularin related protein 2): involved in, IDA PMID:16787938
- MTMR3 (myotubularin related protein 3): involved in, IDA PMID:16787938
- MTMR9 (myotubularin related protein 9): involved in, IDA (has input MTMR6; has input MTMR8) PMID:22647598
